co-transcriptional mRNA 3'-end processing, cleavage and polyadenylation pathway
Drosophila melanogaster, Gene Ontology annotations

Any process involved in transcription termination-coupled 3' processing of RNA polymerase II mRNA transcripts by the 3' end cleavage and addition of a poly(A) tail.

Identifier: GO:0180010
Synonyms: cotranscriptional 3' processing of RNA polymerase II mRNA transcripts
Parent terms: is a mRNA 3'-end processing; is a co-transcriptional RNA 3'-end processing, cleavage and polyadenylation pathway
Aspect: biological process
Evidence codes: IBA biological aspect of ancestor; IMP mutant phenotype; ISS sequence or structural similarity

Genes annotated directly (7):
- Cpsf100 (Cleavage and polyadenylation specificity factor 100): involved in, IMP PMID:19450530
- Cpsf73 (Cleavage and polyadenylation specificity factor 73): involved in, IMP PMID:19450530
- hrg (hiiragi): involved in, ISS
- Pabp2 (Pabp2): involved in, IMP (occurs in nucleus) PMID:16198293
- Ssu72 (Ssu72 CTD phosphatase): involved in, IBA
- su(f) (suppressor of forked): involved in, IBA
- Sym (Symplekin): involved in, IMP PMID:19450530
